Organism: Drosophila melanogaster
Source: Alliance of Genome Resources curated wild-type expression

Genes expressed here (7):
- bero (belly roll): (embryonic stage 17, RNA in situ) PMID:18077143; (embryonic stage 13, RNA in situ) PMID:18077143; 3 more
- Fie (Fire exit): (dorsal closure stage, in situ reporter) PMID:18077143; (embryonic stage 12, in situ reporter) PMID:18077143; 6 more
- H15 (H15): (embryonic stage 12, in situ reporter) PMID:18077143; (embryonic stage 17, in situ reporter) PMID:18077143; 5 more
- mirr (mirror): (embryonic stage 16, in situ reporter) PMID:18077143; (embryonic stage 17, in situ reporter) PMID:18077143; 2 more
- nej (nejire): (embryonic stage 15, in situ reporter) PMID:21213301
- salm (spalt major): (embryonic stage 16, in situ reporter) PMID:18077143; (embryonic stage 13, in situ reporter) PMID:18077143; 5 more
- wg (wingless): (embryonic stage 13, in situ reporter) PMID:18077143; (embryonic stage 17, in situ reporter) PMID:18077143; 3 more

Structure: embryonic peripheral glial cell 11
Embryonic peripheral glial cell associated with the abdominal dorsal bipolar neuron dbp in the embryo, posterior to the ISN (von Hilchen et al., 2008). It develops from a sensory organ precursor cell (Bodmer et al., 1989).
Identifier: FBbt:00110114
Synonyms: ePG11
Parent terms: is a embryonic peripheral glial cell
